GO term: positive regulation of collateral sprouting
Species: Canis lupus familiaris
Database: Gene Ontology annotations
Description: Any process that activates or increases the frequency, rate or extent of collateral sprouting.
Identifier: GO:0048672
Synonyms: up regulation of collateral sprouting; up-regulation of collateral sprouting; upregulation of collateral sprouting
Parent terms: is a positive regulation of cell growth; is a positive regulation of developmental growth; is a regulation of collateral sprouting; is a positive regulation of axonogenesis
Regulates: positively regulates collateral sprouting
Aspect: biological process
Evidence codes: IEA electronic annotation

Genes annotated directly (1):
- BDNF (brain derived neurotrophic factor): involved in, IEA
